Organism: Saccharomyces cerevisiae S288C
Source: Saccharomyces Genome Database phenotype annotations

Genes whose perturbation gives this phenotype (2):
- GVP36 (Gvp36p): null, classical genetics, glucose reduction, progressive reduction of growth with decreased glucose relative to wt; stop growth at 0.05% glucose PMID:18156177; null, classical genetics, glycerol-to-glucose carbon source shift up, down-regulation of budding during the initial phase of a shift-up is absent, indicative of defective PMID:18156177
- YMR027W (putative methyltransferase): null, homozygous diploid, Increased accumulation of fructose-1-phosphate on glucose and fructose media PMID:27322068

Further genes annotated to more specific terms (2):
ACH1, PMI40

Phenotype: utilization of carbon source: abnormal
The ability to utilize the specified compound as a carbon source.
Child terms with annotated genes: utilization of carbon source: abnormal (acetate) (1); utilization of carbon source: abnormal (D-mannose) (1)
